GO term: ERBB2-EGFR signaling pathway
Species: Bos taurus
Database: Gene Ontology annotations
Description: The series of molecular signals initiated by binding of a ligand to an epidermal growth factor receptor (EGFR/ERBB1) on the surface of a cell, followed by transmission of the signal by a heterodimeric complex of ERBB2 and EGFR. ERBB2, which does not bind any known ligand, is activated through formation of a heterodimer with another ligand-activated ERBB family member such as EGFR.
Identifier: GO:0038134
Synonyms: EGFR-HER2 signaling pathway; ERBB2-EGFR signalling pathway
Parent terms: is a epidermal growth factor receptor signaling pathway; is a ERBB2 signaling pathway
Aspect: biological process
Evidence codes: IEA electronic annotation

Genes annotated directly: involved in, IEA (6):
AREG BTC EGFR ERBB2 EREG HBEGF
